# NONMMUG040255

Organism: Mus musculus
Source: miEAA, NPInter mature

microRNAs (6):
mmu-miR-200c-3p, mmu-miR-6240, mmu-miR-146a-5p, mmu-miR-146b-5p, mmu-miR-200a-3p, mmu-miR-141-3p
